# Complement-secreting cancer associated fibroblast, Pancreas, Pancreatic Ductal Adenocarcinoma

Organism: Homo sapiens
Source: CellMarker 2.0
Tissue: Pancreas
Condition: Pancreatic Ductal Adenocarcinoma

Marker genes (5):
- C3 (complement C3): experiment (PMID 33819739)
- CALCA (calcitonin related polypeptide alpha): reported as CT; experiment (PMID 33819739)
- CFD (complement factor D): experiment (PMID 33819739)
- CFH (complement factor H): experiment (PMID 33819739)
- CFI (complement factor I): experiment (PMID 33819739)

Papers: Single-cell RNA-seq reveals dynamic change in tumor microenvironment during pancreatic ductal adenocarcinoma malignant progression. EBioMedicine 2021 (PMID 33819739)
